Therapeutic Target Database, clinical trial target

Drugs by highest clinical status
Clinical trial: KH064 (inhibitor)
Investigative: LUFFARIELLOLIDE (inhibitor); DIDODECANOYLPHLOROGLUCINOL (inhibitor); 1,4-Butanediol (inhibitor); Ochnaflavone (inhibitor); 2-(4-phenoxyphenoxy)ethanamine (inhibitor); CACOSPONGIONOLIDE (inhibitor); Elaidoylamide (inhibitor); Cacospongionolide E (inhibitor); N-Tridecanoic Acid (inhibitor); CACOSPONGIONOLIDE B (inhibitor); BOLINAQUINONE (inhibitor); DYSIDINE (inhibitor); 2-Propanol, Isopropanol (inhibitor); Lauric Acid (inhibitor); B-Octylglucoside (inhibitor)

Function: Catalyzes the calcium-dependent hydrolysis of the 2-acyl groups in 3-sn-phosphoglycerides. Thought to participate in the regulation of phospholipid metabolism in biomembranes including eicosanoid biosynthesis. Independent of its catalytic activity, acts as a ligand for integrins. Binds to and activates integrins ITGAV:ITGB3, ITGA4:ITGB1 and ITGA5:ITGB1. Binds to a site (site 2) which is distinct from the classical ligand-binding site (site 1) and induces integrin conformational changes and enhanced ligand binding to site 1. Induces cell proliferation in an integrin-dependent manner.
EC number: EC 3.1.1.4
Class: Carboxylic ester hydrolase
Synonyms: RASF-A; Phospholipase A2, membrane associated; Phosphatidylcholine 2-acylhydrolase 2A; PLA2L; PLA2B; Non-pancreatic secretory phospholipase A2; NPS-PLA2; GIIC sPLA2
Gene: PLA2G2A
Target: Group IIA phospholipase A2 (GIIA sPLA2)
